PREFRONTAL CORTEX
Homo sapiens, Enrichr library TISSUES Experimental 2025

Set type: genes or proteins expressed in a tissue or cell type
Resource: https://tissues.jensenlab.org/Search

Genes (1309):
A2M, AARS1, AARS2, ABAT, ABCA2, ABHD17A, ABLIM1, ACADVL, ACD, ACSL3, ACTN1, ACTR10, ACTR1A, ACTR1B, ACTR2, ACTR3, ADAR, ADD1, ADD3, ADGRB2, ADGRG1, ADIPOR2, AFTPH, AGAP3, AGPAT1,
AGXT, AHCYL1, AIG1, AK5, AKAP11, AKR1B1, ALDH2, ALDH6A1, ALDOC, ALKBH5, AMN, AMZ2, ANAPC11, ANAPC5, ANK2, ANK3, ANKRD46, ANP32B, ANXA5, ANXA6, ANXA7, AP2A1, AP2M1, AP2S1, AP3D1,
AP3S1, APBA2, APLP1, APLP2, APMAP, APOD, APOE, APP, ARCN1, ARF3, ARF4, ARF5, ARFIP2, ARGLU1, ARHGAP1, ARHGAP21, ARHGAP45, ARHGEF12, ARHGEF4, ARHGEF9, ARID5B, ARL5A, ARL6IP1, ARL6IP4, ARL6IP5,
ARL8B, ARNT2, ARPC2, ARPC3, ARPP19, ARV1, ARVCF, ASNS, ATF4, ATP13A2, ATP1A2, ATP1A3, ATP1B2, ATP1B3, ATP2A2, ATP2B1, ATP2B4, ATP5F1A, ATP5F1B, ATP5F1D, ATP5F1E, ATP5MC2, ATP5MC3, ATP5MJ, ATP5MK,
ATP5PB, ATP5PD, ATP5PF, ATP5PO, ATP6AP1, ATP6AP2, ATP6V0A1, ATP6V0C, ATP6V0D1, ATP6V0E2, ATP6V1A, ATP6V1B2, ATP6V1D, ATP6V1F, ATP6V1G2, ATP6V1H, ATP8A1, ATP9A, ATXN10, B2M, B4GAT1, BAALC, BAG6, BASP1, BBS1,
BBS2, BCAS1, BCLAF1, BEX2, BEX3, BEX4, BIN1, BLCAP, BLOC1S1, BMERB1, BNIP3, BNIP3L, BPHL, BRD4, BSDC1, BSG, BTBD1, BTBD3, BTBD6, BTBD8, BZW1, CABIN1, CABP1, CACNA1A, CACNG3,
CADM1, CALCOCO1, CALM1, CALM2, CALM3, CALY, CAMK2G, CAMK2N1, CAMLG, CAMSAP2, CAMTA1, CANX, CAP1, CAPN12, CAPNS1, CAPRIN2, CAPZB, CARNS1, CASC3, CBX1, CBX5, CBX6, CBX7, CCDC85B, CCDC92,
CCND3, CCT3, CCT4, CCT5, CCT6A, CCT8, CD59, CD63, CD74, CD81, CD9, CDIPT, CDK14, CDK2AP1, CDK5RAP3, CDKN1B, CEBPB, CEBPD, CELF1, CELF2, CHGA, CHGB, CHL1, CHN1, CHPT1,
CHST1, CIMIP2A, CIRBP, CKAP5, CKB, CKMT1A, CKMT1B, CLASP2, CLDN15, CLDND1, CLIP3, CLSTN1, CLTA, CLTC, CLU, CMC2, CNBP, CNDP1, CNDP2, CNTNAP1, COBL, COL16A1, COPB1, COPRS, COPS7A,
COQ9, CORO2B, COX4I1, COX5A, COX5B, COX6A1, COX6B1, COX6C, COX7A1, COX7A2, COX7A2L, COX7B, COX8A, COXFA4, CPE, CPSF7, CRTC3, CRYAB, CS, CSDE1, CSNK1A1, CSNK2B, CSRP1, CST3, CSTB,
CTBP1, CTNNA2, CTNNB1, CTNND2, CTSB, CUTA, CXADR, CXXC1, CYB5R3, CYCS, CYFIP2, CYP46A1, CYSTM1, DAAM2, DAG1, DBNDD2, DCLK1, DCTN1, DCTN2, DCTN3, DCTN6, DDAH1, DDHD2, DDIT4, DDOST,
DDR1, DDX1, DDX17, DDX24, DDX39B, DDX3X, DDX5, DDX55, DENND4B, DENND5A, DGKZ, DIRAS2, DKK3, DMTN, DNAAF3, DNAJA1, DNAJB2, DNAJC5, DNAJC6, DNER, DNM1, DNM3, DPYSL2, DSTN, DUSP12,
DUSP3, DUT, DVL1, DYNC1H1, DYNC1I2, DYNC1LI2, DYNC2I2, DYNLL1, DYNLRB1, DYNLT3, ECHS1, EDF1, EEF1A2, EEF1B2, EEF1D, EEF2, EEIG1, EFHD1, EFHD2, EFR3A, EHBP1, EHD3, EIF1, EIF1AX, EIF1B,
EIF3CL, EIF3E, EIF3F, EIF3H, EIF3I, EIF3K, EIF3L, EIF4A1, EIF4A2, EIF4B, EIF4G2, EIF4H, EIF5, ELAVL4, ELMO1, ELOB, EMC7, EML6, ENC1, ENO1, ENO2, ENOPH1, ENPP2, ENSA, EPAS1,
EPB41L1, EPB41L3, EPHX1, EPM2AIP1, EPS15, ERBIN, ERH, ERP29, ESD, ETNPPL, EVL, FAIM2, FAM107A, FAM107B, FAM156B, FAM171A1, FAM3C, FAM50A, FAM53C, FAM8A1, FARSB, FASN, FAU, FBXL5, FBXO41,
FBXO9, FBXW7, FDFT1, FEZ2, FGD1, FGFR3, FKBP1A, FKBP1C, FKBP2, FKBP3, FMNL2, FNBP1, FNTA, FOXG1, FTH1, FTO, FUNDC1, FUS, FXYD7, FYCO1, FYN, GABARAP, GABARAPL2, GABBR1, GABBR2,
GABRB1, GADD45GIP1, GALNT11, GANAB, GAP43, GARS1, GAS7, GATM, GCC2, GCSH, GDI1, GDI2, GET1, GET4, GFAP, GFOD1, GGACT, GGCT, GHITM, GIT1, GJA1, GKN1, GLO1, GLRX5, GLUL,
GMFB, GNAQ, GNB1, GNG3, GNPTG, GOLGA3, GOLGA7, GOLPH3, GOLT1A, GPBP1, GPM6A, GPM6B, GPRASP1, GPRC5B, GPX3, GPX4, GRAMD2B, GRHPR, GRIA2, GRID2, GRINA, GRM3, GRTP1, GSN, GSTA4,
GSTM3, GSTO1, GTF2I, GUCY1B1, GUK1, GYG1, H1-10, H2AZ1, H2AZ2, H3-3B, H3-5, HADHB, HAGH, HAX1, HCFC1R1, HDAC1, HDDC2, HERC1, HERPUD1, HGS, HIF1A, HIGD1A, HINT1, HIPK2, HMGN1,
HMGN3, HNRNPA0, HNRNPA2B1, HNRNPA3, HNRNPC, HNRNPH1, HNRNPH2, HNRNPH3, HNRNPK, HNRNPR, HNRNPUL2, HOPX, HPCAL1, HPN, HPRT1, HSBP1, HSD17B12, HSP90AA1, HSP90AB1, HSP90B1, HSPA1A, HSPA1B, HSPA2, HSPA5, HSPA8,
HSPB1, HSPB8, HSPD1, HSPE1, HSPH1, HTATSF1, HTRA1, HYOU1, IARS1, ID2, IFITM1, IGFBP7, IGSF8, IL6ST, INA, INO80B, INPP1, INPP5F, IPO13, IPO9, IQCJ, IQSEC1, IRS2, ISCU, ITGAV,
ITM2A, ITM2B, ITPK1, ITPKB, JTB, JUND, KARS1, KBTBD11, KCNAB2, KCNB1, KCNS1, KDM5C, KHDRBS3, KIAA0232, KIAA0513, KIAA0930, KIF1B, KIF20B, KIF23, KIF5B, KIF5C, KLC1, KLHDC2, KLHDC3, KLHL2,
KLHL9, KMT2E, LAMP1, LAMTOR1, LAMTOR5, LANCL1, LAPTM4A, LAPTM4B, LARP1, LARP6, LASP1, LDHA, LDOC1, LENG8, LGALS1, LGALS3, LGI1, LIMCH1, LIME1, LMBRD1, LMO4, LONP1, LPAR1, LRIG1, LRP11,
LRRC47, LRRC8A, LRRC8D, LRRTM2, LUC7L3, LYSMD4, LZTS1, LZTS3, MACF1, MAGED1, MAGI2, MAN2A2, MAP1B, MAP1LC3B, MAP1LC3B2, MAP1S, MAP2K2, MAP4, MAP4K4, MAP7D1, MAPK6, MAPK8IP3, MAPT, MARCHF6, MARCKS,
MARF1, MAST3, MAT2A, MAT2B, MBNL2, MBOAT7, MCCD1, MDH2, MEA1, MED13, MEF2C, MEGF10, MEGF9, METTL9, MFN2, MGLL, MGST1, MGST3, MICAL2, MICU1, MKNK2, MLC1, MLF2, MNT, MOAP1,
MOBP, MORF4L1, MORF4L2, MRFAP1, MRFAP1L1, MRPL41, MRTFB, MSANTD3-TMEFF1, MSL1, MSMO1, MT3, MTCH1, MTIF3, MTPN, MTURN, MXI1, MXRA7, MYCBP2, MYH10, MYL12A, MYL12B, MYL6, MYL6B, MYO10, MYO18A,
MYO1D, MYRF, MYT1L, NAP1L1, NAP1L2, NAP1L3, NAPSA, NARS1, NCALD, NCAM1, NCAN, NCDN, NCK2, NCKAP1, NCOA4, NDEL1, NDFIP1, NDRG1, NDRG2, NDRG3, NDRG4, NDUFA1, NDUFA10, NDUFA12, NDUFA13,
NDUFAB1, NDUFB1, NDUFB11, NDUFB2, NDUFB4, NDUFB5, NDUFB6, NDUFB8, NDUFB9, NDUFC1, NDUFC2, NDUFS2, NDUFS5, NDUFV1, NDUFV2, NEDD8, NEFM, NEK7, NELL2, NFE2L1, NFKBIA, NGRN, NIBAN2, NISCH, NME2,
NME7, NMNAT2, NNAT, NOMO1, NONO, NOP53, NOTCH2NLB, NPDC1, NPM1, NPPC, NPTX1, NPTXR, NR1D2, NR3C1, NRCAM, NRDC, NREP, NRGN, NRN1, NSF, NSG2, NSMF, NTRK2, NUAK1, NUCB1,
NUCKS1, NUDT3, NUP210L, OAT, OAZ1, OCIAD1, OFD1, OGA, OLA1, OLFM1, OMG, OPALIN, OPCML, OPTN, OSBPL1A, OSBPL8, OVOL3, P4HB, P4HTM, PACSIN1, PAFAH1B1, PAIP2B, PALM, PAPSS1, PAQR6,
PARK7, PCBP1, PCBP2, PCBP4, PCDH9, PCDHGC4, PCMT1, PCNP, PCSK1N, PDCD6IP, PDE2A, PDXK, PDZD9, PEA15, PEBP1, PEG3, PFDN2, PFDN5, PFKL, PFKM, PFKP, PFN2, PGAM4, PGK1, PGRMC1,
PHB2, PHYHIP, PI4KA, PIK3R1, PINK1, PIP4K2A, PIP5K1C, PITPNB, PJA2, PJVK, PKIA, PKIG, PKM, PKP4, PLAAT3, PLCB1, PLCD1, PLCD3, PLD3, PLEKHA7, PLEKHB1, PLEKHB2, PLEKHM2, PLLP, PLP1,
PLPP3, PLS3, PLTP, PMP2, PNKP, PNMA1, PNMA2, PNMA8A, PNPLA6, POGZ, POLR2B, POLR2G, POLR2L, POLR3H, POMP, PON2, PP2D1, PPA1, PPP1R14A, PPP1R1B, PPP2CA, PPP2CB, PPP2R1A, PPP3CA, PPP3CB,
PPT1, PRAM1, PRCP, PRDX1, PRDX2, PRDX5, PREPL, PRG2, PRICKLE4, PRKACB, PRKAR1A, PRKAR1B, PRKAR2B, PRKCB, PRODH, PRPF8, PRR13, PRRC2C, PRUNE2, PRXL2B, PSD3, PSMA4, PSMA6, PSMB1, PSMB3,
PSMB4, PSMB6, PSMB7, PSMC1, PSMC5, PSMD1, PSMD10, PSMD14, PSMD2, PSMD4, PTGES3, PTK2, PTP4A2, PTPN11, PTPRK, PTPRZ1, PTTG1IP, PUF60, PUM1, PURA, PXMP2, QDPR, QKI, R3HDM1, R3HDM2,
RAB10, RAB1A, RAB1B, RAB23, RAB31, RAB3A, RAB3GAP1, RAB40B, RAB6A, RAB6B, RAB6C, RABAC1, RABGAP1, RACK1, RAD21, RAD52, RALGDS, RALYL, RAN, RANBP6, RAP1GAP2, RAP1GDS1, RAP2A, RAPGEF2, RAPGEF5,
RASSF2, RB1CC1, RBFOX1, RBFOX2, RBM39, REC114, REEP1, REEP5, RETREG2, RETSAT, RFTN2, RGCC, RGS4, RGS5, RHOA, RHOB, RIMS3, RING1, RIPK2, RNASE1, RNF11, RNF13, RNF187, RNPS1, ROGDI,
ROMO1, RPH3A, RPL10A, RPL11, RPL14, RPL18, RPL18A, RPL19, RPL22, RPL23, RPL27, RPL27A, RPL28, RPL30, RPL32, RPL34, RPL35, RPL35A, RPL36A, RPL36AL, RPL37, RPL37A, RPL38, RPL39, RPL4,
RPL5, RPL6, RPL8, RPL9, RPLP0, RPLP1, RPLP2, RPS11, RPS13, RPS14, RPS15, RPS15A, RPS16, RPS18, RPS19, RPS21, RPS23, RPS24, RPS25, RPS26, RPS27A, RPS27L, RPS28, RPS29, RPS3,
RPS3A, RPS4X, RPS5, RPS6, RPS7, RPS8, RPS9, RRAGA, RSF1, RSPH10B, RSRP1, RTKN, RTL6, RTN1, RTN3, RTN4, RUNDC3A, RUSC2, S100A10, S100A13, S100A9, S100B, SAP18, SARAF, SARS1,
SATB1, SBF2, SCAMP5, SCD, SCG2, SCG5, SCN1B, SCN3B, SCOC, SCRG1, SCRN1, SDCBP, SEC11C, SEC14L1, SEC31A, SEC62, SECISBP2L, SELENOT, SELENOW, SEMA4C, SEPTIN2, SEPTIN4, SEPTIN7, SERF1A, SERINC1,
SERINC3, SERPINE2, SERPINI1, SET, SF1, SF3B1, SF3B2, SFPQ, SFTPA2, SGK1, SGSM2, SH2B2, SH2B3, SH3BGRL, SH3GL2, SHC3, SHOC2, SHTN1, SIK3, SIPA1L1, SIRPA, SIRT2, SKP1, SLC12A5, SLC16A9,
SLC17A7, SLC1A3, SLC25A18, SLC25A22, SLC25A3, SLC25A5, SLC25A6, SLC35E2B, SLC6A1, SLC6A17, SLC6A8, SLC7A5, SLIRP, SMARCC2, SMDT1, SNAP25, SNAP91, SNCA, SNCB, SNN, SNRNP70, SNU13, SNW1, SNX10, SNX22,
SNX32, SOBP, SOD1, SORBS1, SORL1, SOX9, SPARC, SPARCL1, SPATA20, SPCS1, SPCS2, SPG7, SPOCK1, SPOCK2, SPTAN1, SPTBN1, SQSTM1, SRI, SRP14, SRP9, SRPK3, SRRM1, SRRM2, SRSF1, SRSF11,
SRSF2, SRSF3, SRSF5, SRSF9, SSR4, ST13, STARD7, STAU1, STMN2, STMN4, STX12, STXBP1, SUB1, SUCLG1, SULT4A1, SUMO1, SUMO2, SUN1, SUN2, SV2A, SV2B, SYBU, SYN1, SYNGAP1, SYNGR1,
SYNGR3, SYNJ1, SYT1, SYT12, SYT4, TAC4, TACC1, TAGLN, TAGLN3, TAX1BP1, TBC1D5, TBC1D9B, TBCA, TBCB, TCEAL2, TCEAL4, TCEAL6, TCF25, TERF2IP, TEX35, TF, TFPT, TFRC, TGOLN2, THY1,
TIMM22, TIMM8B, TIMMDC1, TJP1, TLE5, TM2D3, TMA7, TMBIM6, TMED10, TMEM130, TMEM14A, TMEM214, TMEM254, TMEM47, TMEM53, TMEM54, TMEM59, TMEM59L, TMEM70, TMPRSS4, TMSB10, TMSB4X, TMT1A, TNPO1, TNPO2,
TNS3, TOB1, TOMM20, TOMM40, TOMM7, TOMM70, TPD52, TPI1, TPPP, TPT1, TRIM2, TRIM28, TRIM37, TRIM44, TRIM9, TRIP12, TRIR, TRPV6, TSC1, TSC22D1, TSC22D3, TSLIG3A, TSPAN13, TSPAN3, TSPAN7,
TSPYL1, TSPYL2, TSPYL4, TTBK1, TTC19, TTC3, TTYH1, TTYH2, TUBA1A, TUBA4A, TUBB, TUBB4A, TUFM, TXNIP, TXNL1, U2AF1, UBA1, UBA2, UBA52, UBB, UBC, UBE2E1, UBE2E3, UBE2Q1, UBE4A,
UBL3, UBL5, UBQLN2, UCHL1, UFC1, UGP2, UHMK1, UNC13C, UQCR10, UQCRB, UQCRC1, UQCRFS1, UQCRH, UQCRQ, UROS, USP11, USP22, USP33, USP47, USP48, USP9X, VAMP1, VAMP2, VBP1, VDAC2,
VDAC3, VIM, VOPP1, VPS26A, VPS4A, VPS51, VPS52, VSNL1, VTA1, VWF, WASF1, WASF3, WBP2, WDR45B, WDR47, WDR55, WDR7, WDR82, WDR83OS, WIPI2, WNK1, WNK4, WNT3A, WSB2, XPNPEP3,
XPO1, XRCC6, YARS1, YBX1, YPEL1, YPEL5, YTHDC1, YTHDF1, YWHAB, YWHAE, YWHAH, YWHAQ, YWHAZ, ZBTB16, ZBTB18, ZBTB20, ZBTB38, ZC3H11A, ZCCHC24, ZCRB1, ZDHHC11, ZFAND5, ZFR, ZMAT2, ZMIZ1,
ZMYND11, ZNF146, ZNF28, ZNF365, ZNF581, ZNF706, ZNF786, ZNF91, ZSCAN18
